# ZNF69 (zinc finger protein 69)

Organism: Homo sapiens
Source: ChEA3 tissue library, brain
Content: genes co-expressed with the factor in samples of this tissue

Co-expressed genes (300):
SETX SYNJ2BP RP5-961K14.1 CH17-262O2.2 ARSDP1 SEC11A RCN1P1 RP11-692C23.1 CELF1 RP11-419M24.5 RP1-28C20.1 RP11-288G3.4 PGGT1B CDC7 PADI1 AURKA UGT2A1 FSCB CDRT15 PTCD3 CH507-42P11.8 RP1-76C18.1 CTD-2514C3.1 LCA5 RP11-1134I14.2
OTOA UBOX5 HCG22 PXMP4 FAF2 TXLNA TMEM87A PCDHGB3 RP3-378P9.2 CNOT7 GAPDHP38 RAB11FIP1P1 PRMT3 SSR1 DDAH1 RP3-468K18.7 ABCG5 MSL3 BCLAF1 PHYH ANXA2P2 RIT1 SNAP23 EFCAB3 TADA1
FAS RP11-793H13.10 PUM2 CTD-2343P13.1 CTD-2583A14.10 EXPH5 LDHAP3 SEC23IP NPM1P32 NEDD1 RP11-368J21.3 PRKXP1 RAI14 AC126544.4 TMLHE POLR1A PATE4 PAICS LIPG AMHR2 RP11-749H20.3 HIBCH FAM114A2 DCAF10 LEP
TAF2 CALM2 SRSF3 CENPI RP11-111F16.2 RAB17 ATP5F1CP1 SF3A3P2 DDX5 CBX5 COMMD9 TSPAN3 GALR1 ZNF487 HTR3B CLEC4E PARP15 UBA6 GTF3C2 SERINC5 CDC42EP3 TASL BUB1 TPGS2 MTPAP
HAT1 ZNF286A LIMS3 CAPZA1 SEC31A ZNF969P SEC14L3 PCK1 MAP1B SSH1 CTD-2206N4.4 TRIM38 NUDT16L2P AURKB ANKRD30BP2 IDH1 GTF2F2 ZNF233 LYRM2 EPS15P1 BARX2 CCP110 TFB2M TGFB2 RDH16
ZFAND6 OLA1P3 WBP2NL ZNF675 C20orf96 B9D2 EDN1 NDUFV2P1 ATP8B5P MYSM1 CTCFL DNAH10 LCLAT1 RANBP6 DDIT4L HTN3 LARP4 CPN2 KRT18P1 ATP6V1G1P7 TRIM35 SPATA6L SACK1F GPX8 DCLRE1C
RP11-651P23.4 GOLGA6L22 NHSL1 NUP43 TRPM4 PSMA2 CTD-2576D5.3 INSL6 CSNK1A1 ANKRD10 NLRP3 ZNF716 SLFN12L IGFL4 GYG2P1 POTEC FBXO27 ZNF660 CTD-2583A14.11 THRAP3 ANXA2 TECRL POM121B PPIAP21 RP11-548H18.2
SRSF10 UBXN7 RPS2P44 WTAP ANGPT2 SLC14A2 AC144530.1 MDM4 PMS2P7 CHP1 ADNP UBE2G1 SRSF6 MIER1 CASP2 OSGIN1 RGS13 TMEM41A ADGRE2 ABO CTD-2568A17.1 TP53BP1 SCUBE3 SAR1A MCOLN3
ZNF284 TPM3P9 ARID2 TOR1AIP2 PPID PMS2P5 MIS12 PMS2P2 GSG1 LRRC39 C14orf39 IL2RG PLEKHG1 RNF217 SCART1 DENND2C ABCC13 MTERF1 RP6-159A1.2 FMO5 MEIOC SRGAP2C TFAP2C SCNN1G NIF3L1
ZGRF1 ADAMTS1 ZNF99 CHURC1-FNTB AMIGO2 NUSAP1 SLC39A4 MRPL42 LEPROT FABP2 GALNT1 CREB5 RIN2 CEACAM1 AC007318.5 HSP90AB7P FAM124B CDON ZNF8 CDK7 NUDT19 ZNF224 RP13-228J13.5 ARHGAP11B PPP6R3
ZC3H12D TRMT61B CSRP2 MAP3K1 COG4 EFNB2 TEDDM1 PAFAH1B2 RBM24 EYA3 PINLYP DNAJC3 RP11-229P13.2 CENPM CPSF3 TCTN2 LSM12 XRRA1 ILF2 TOP2A ZNF619 DLGAP5 ARHGAP15 SLC35F1 SET
RP11-758M4.3 PGM3 RARS1 CKS2 RPSAP13 ARF6 MAPK1IP1L SLC30A7 MARCKS CCAR1 ADAM19 ZC3H11D CHD1 PEBP1P1 ENAH OR7A17 RP11-572P18.1 GCNT4 HTRA4 MAP7D3 COPS2 ALG11 LDHAL6CP SLC47A1 SLC35F2
